cellular response to retinoic acid
Danio rerio, Gene Ontology annotations

Any process that results in a change in state or activity of a cell (in terms of movement, secretion, enzyme production, gene expression, etc.) as a result of a retinoic acid stimulus.

Identifier: GO:0071300
Synonyms: cellular response to vitamin A acid
Parent terms: is a response to retinoic acid; is a cellular response to lipid; is a cellular response to oxygen-containing compound
Aspect: biological process
Evidence codes: IBA biological aspect of ancestor

Genes annotated directly (1):
- brinp3b (BMP/retinoic acid inducible neural specific 3b): involved in, IBA
